TEGAFUR
Homo sapiens, Harmonizome dataset DGIdb Drug Targets 2026

Link: https://dgidb.org/results?searchType=drug&searchTerms=TEGAFUR
Set type: drug
Association: protein-drug associations by data aggregation and curation
Measurement: association by data aggregation

Genes (8):
- UMPS (uridine monophosphate synthetase)
- CDX2 (caudal type homeobox 2)
- FASTKD3 (FASTK mitochondrial RNA regulator 3)
- SMAD7 (SMAD family member 7)
- MTRR (5-methyltetrahydrofolate-homocysteine methyltransferase reductase)
- DPYD (dihydropyrimidine dehydrogenase)
- TYMS (thymidylate synthetase)
- EGFR (epidermal growth factor receptor)
